# SFTA3 (surfactant associated 3)

Organism: Homo sapiens
Source: LncTarD

Positively regulated targets (1):
- STK4 (serine/threonine kinase 4): Pulmonary hypertension, ceRNA(miR-23a-3p), cell proliferation(+);apoptosis process(-); PMID 34126237
